# abnormal nerve conduction velocity

Organism: Homo sapiens
Source: Harmonizome dataset HPO Gene-Disease Associations
Set type: phenotype
Association: gene-phenotype associations by mapping disease genes to disease phenotypes
Measurement: association by data aggregation

Genes (85):
- AARS1 (alanyl-tRNA synthetase 1)
- ABHD12 (abhydrolase domain containing 12, lysophospholipase)
- AIFM1 (apoptosis inducing factor mitochondria associated 1)
- ARHGEF10 (Rho guanine nucleotide exchange factor 10)
- ARSA (arylsulfatase A)
- ATXN1 (ataxin 1)
- ATXN10 (ataxin 10)
- CCT5 (chaperonin containing TCP1 subunit 5)
- CEP126 (centrosomal protein 126)
- CLPP (caseinolytic mitochondrial matrix peptidase proteolytic subunit)
- CPLANE1 (ciliogenesis and planar polarity effector complex subunit 1)
- CTDP1 (CTD phosphatase 1)
- DCAF8 (DDB1 and CUL4 associated factor 8)
- DYNC1H1 (dynein cytoplasmic 1 heavy chain 1)
- EGR2 (early growth response 2)
- ERCC3 (ERCC excision repair 3, TFIIH core complex helicase subunit)
- ERCC6 (ERCC excision repair 6, chromatin remodeling factor)
- ERCC8 (ERCC excision repair 8, CSA ubiquitin ligase complex subunit)
- FBN1 (fibrillin 1)
- FGD4 (FYVE, RhoGEF and PH domain containing 4)
- FIG4 (FIG4 phosphoinositide 5-phosphatase)
- FLVCR1 (FLVCR choline and heme transporter 1)
- FXN (frataxin)
- GALC (galactosylceramidase)
- GDAP1 (ganglioside induced differentiation associated protein 1)
- GJB1 (gap junction protein beta 1)
- GJC2 (gap junction protein gamma 2)
- HARS2 (histidyl-tRNA synthetase 2, mitochondrial)
- HK1 (hexokinase 1)
- HSD17B4 (hydroxysteroid 17-beta dehydrogenase 4)
- HSPB1 (heat shock protein family B (small) member 1)
- HYCC1 (hyccin PI4KA lipid kinase complex subunit 1)
- IDUA (alpha-L-iduronidase)
- IGHMBP2 (immunoglobulin mu DNA binding protein 2)
- KIF1B (kinesin family member 1B)
- LARS2 (leucyl-tRNA synthetase 2, mitochondrial)
- LITAF (lipopolysaccharide induced TNF factor)
- LMNA (lamin A/C)
- LYST (lysosomal trafficking regulator)
- MATR3 (matrin 3)
- MED25 (mediator complex subunit 25)
- MFN2 (mitofusin 2)
- MPZ (myelin protein zero)
- MT-CO1 (mitochondrially encoded cytochrome c oxidase I)
- MT-CO2 (mitochondrially encoded cytochrome c oxidase II)
- MT-CO3 (mitochondrially encoded cytochrome c oxidase III)
- MT-ND1 (mitochondrially encoded NADH dehydrogenase 1)
- MT-ND4 (mitochondrially encoded NADH dehydrogenase 4)
- MT-ND5 (mitochondrially encoded NADH dehydrogenase 5)
- MT-ND6 (mitochondrially encoded NADH dehydrogenase 6)
- MT-TF (mitochondrially encoded tRNA phenylalanine)
- MT-TH (mitochondrially encoded tRNA histidine)
- MT-TL1 (mitochondrially encoded tRNA leucine 1 (UUA/G))
- MT-TQ (mitochondrially encoded tRNA glutamine)
- MT-TS1 (mitochondrially encoded tRNA serine 1 (UCN))
- MT-TS2 (mitochondrially encoded tRNA serine 2 (AGU/C))
- MT-TW (mitochondrially encoded tRNA tryptophan)
- MTMR2 (myotubularin related protein 2)
- MTRR (5-methyltetrahydrofolate-homocysteine methyltransferase reductase)
- NALCN (sodium leak channel, non-selective)
- NDRG1 (N-myc downstream regulated 1)
- NEFL (neurofilament light chain)
- NEU1 (neuraminidase 1)
- OPA1 (OPA1 mitochondrial dynamin like GTPase)
- PLA2G6 (phospholipase A2 group VI)
- PMP22 (peripheral myelin protein 22)
- PRPS1 (phosphoribosyl pyrophosphate synthetase 1)
- PRX (periaxin)
- PSAP (prosaposin)
- RAB7A (RAB7A, member RAS oncogene family)
- SACS (sacsin molecular chaperone)
- SBF2 (SET binding factor 2)
- SETX (senataxin)
- SH3TC2 (SH3 domain and tetratricopeptide repeats 2)
- SLC12A6 (solute carrier family 12 member 6)
- SLC25A15 (solute carrier family 25 member 15)
- SNAP29 (synaptosome associated protein 29)
- SOX10 (SRY-box transcription factor 10)
- SPTLC1 (serine palmitoyltransferase long chain base subunit 1)
- SUCLA2 (succinate-CoA ligase ADP-forming subunit beta)
- SUMF1 (sulfatase modifying factor 1)
- TNXB (tenascin XB)
- TPI1 (triosephosphate isomerase 1)
- WFS1 (wolframin ER transmembrane glycoprotein)
- WNK1 (WNK lysine deficient protein kinase 1)

Link: http://compbio.charite.de/hpoweb/showterm?id=HP:0040129
